Disease: Guttmacher syndrome
Species: Danio rerio
Database: Alliance of Genome Resources disease annotations
Description: A syndrome characterized by preaxial deficiencies of the hands and feet, postaxial polydactyly of the hands, and hypospadias that has material basis in heterozygous mutation in the HOXA13 gene on chromosome 7p15.2.
Identifier: DOID:0111544
Synonyms: autosomal dominant preaxial deficiency, postaxial polydactyly, and hypospadias; preaxial deficiency, postaxial polydactyly and hypospadias; preaxial deficiency-postaxial polydactyly-hypospadias syndrome
Parent terms: is a autosomal dominant disease; is a hypospadias; is a syndrome; is a Postaxial Polydactyly; is a Preaxial Polydactyly; is a Multiple Abnormalities
Evidence codes: IEA electronic annotation

Associated genes (2):
- hoxa13a (homeobox A13a): implicated via orthology, IEA based on HOXA13 (Hsa)
- hoxa13b (homeobox A13b): implicated via orthology, IEA based on HOXA13 (Hsa)
